Organism: Homo sapiens
Source: Gene Ontology annotations
Aspect: cellular component
Evidence codes: HDA high-throughput direct assay; IBA biological aspect of ancestor; IDA direct assay; IEA electronic annotation; ISS sequence or structural similarity; NAS non-traceable author statement

Genes annotated directly (14):
- FAU (FAU ubiquitin like and ribosomal protein S30 fusion): part of, HDA PMID:15883184
- MRPS6 (mitochondrial ribosomal protein S6): part of, NAS PMID:11279123
- RACK1 (receptor for activated C kinase 1): part of, ISS; IEA
- RPS16 (ribosomal protein S16): part of, HDA PMID:15883184
- RPS18 (ribosomal protein S18): part of, HDA PMID:15883184; IBA
- RPS21 (ribosomal protein S21): part of, HDA PMID:15883184
- RPS24 (ribosomal protein S24): part of, HDA PMID:15883184
- RPS25 (ribosomal protein S25): part of, HDA PMID:15883184
- RPS26 (ribosomal protein S26): part of, HDA PMID:15883184
- RPS27A (ribosomal protein S27a): part of, HDA PMID:15883184
- RPS28 (ribosomal protein S28): part of, HDA PMID:15883184
- RPS29 (ribosomal protein S29): part of, HDA PMID:15883184
- RPS4X (ribosomal protein S4 X-linked): part of, IDA PMID:8139551
- RPS6 (ribosomal protein S6): part of, IDA PMID:15590835

Genes annotated directly: part of, IEA (13):
- RPSA (ribosomal protein SA)
- RPS2 (ribosomal protein S2)
- MRPS12 (mitochondrial ribosomal protein S12)
- DAP3 (death associated protein 3)
- RPS20 (ribosomal protein S20)
- RPS15 (ribosomal protein S15)
- RPS3 (ribosomal protein S3)
- NPM1 (nucleophosmin 1)
- RPS9 (ribosomal protein S9)
- RPS23 (ribosomal protein S23)
- RPS5 (ribosomal protein S5)
- RPSA2 (ribosomal protein SA 2)
- MRPS2 (mitochondrial ribosomal protein S2)

Further genes annotated to more specific terms (49):
- A0ABB0MV19
- AURKAIP1 (aurora kinase A interacting protein 1)
- CHCHD1 (coiled-coil-helix-coiled-coil-helix domain containing 1)
- DDX3X (DEAD-box helicase 3 X-linked)
- DHX29 (DExH-box helicase 29)
- LARP4 (La ribonucleoprotein 4)
- MRPL42 (mitochondrial ribosomal protein L42)
- MRPS10 (mitochondrial ribosomal protein S10)
- MRPS11 (mitochondrial ribosomal protein S11)
- MRPS14 (mitochondrial ribosomal protein S14)
- MRPS15 (mitochondrial ribosomal protein S15)
- MRPS16 (mitochondrial ribosomal protein S16)
- MRPS17 (mitochondrial ribosomal protein S17)
- MRPS18A (mitochondrial ribosomal protein S18A)
- MRPS18B (mitochondrial ribosomal protein S18B)
- MRPS18C (mitochondrial ribosomal protein S18C)
- MRPS21 (mitochondrial ribosomal protein S21)
- MRPS22 (mitochondrial ribosomal protein S22)
- MRPS23 (mitochondrial ribosomal protein S23)
- MRPS24 (mitochondrial ribosomal protein S24)
- MRPS25 (mitochondrial ribosomal protein S25)
- MRPS26 (mitochondrial ribosomal protein S26)
- MRPS27 (mitochondrial ribosomal protein S27)
- MRPS28 (mitochondrial ribosomal protein S28)
- MRPS31 (mitochondrial ribosomal protein S31)
- MRPS33 (mitochondrial ribosomal protein S33)
- MRPS34 (mitochondrial ribosomal protein S34)
- MRPS35 (mitochondrial ribosomal protein S35)
- MRPS5 (mitochondrial ribosomal protein S5)
- MRPS7 (mitochondrial ribosomal protein S7)
- MRPS9 (mitochondrial ribosomal protein S9)
- PTCD3 (pentatricopeptide repeat domain 3)
- RPS10 (ribosomal protein S10)
- RPS10P5 (ribosomal protein S10 pseudogene 5)
- RPS11 (ribosomal protein S11)
- RPS12 (ribosomal protein S12)
- RPS13 (ribosomal protein S13)
- RPS14 (ribosomal protein S14)
- RPS15A (ribosomal protein S15a)
- RPS17 (ribosomal protein S17)
- RPS19 (ribosomal protein S19)
- RPS26P11 (ribosomal protein S26 pseudogene 11)
- RPS27 (ribosomal protein S27)
- RPS27L (ribosomal protein S27 like)
- RPS3A (ribosomal protein S3A)
- RPS4Y1 (ribosomal protein S4 Y-linked 1)
- RPS4Y2 (ribosomal protein S4 Y-linked 2)
- RPS7 (ribosomal protein S7)
- RPS8 (ribosomal protein S8)

GO term: small ribosomal subunit
The smaller of the two subunits of a ribosome.
Identifier: GO:0015935
Synonyms: ribosomal small subunit
Parent terms: is a ribosomal subunit
Child terms with annotated genes: organellar small ribosomal subunit (33); cytosolic small ribosomal subunit (42)
